# akt

Organism: Homo sapiens
Source: Harmonizome dataset GeneRIF Biological Term Annotations
Set type: biological term
Association: gene-biological term associations from literature-supported statements describing functions of genes
Measurement: association by literature curation

Genes (795):
A2M ABCA12 ABCC1 ABL1 ACHE ACIN1 ACKR3 ACT ADAM17 ADIPOQ ADM ADORA2A ADRA2A ADRB2 AGAP2 AGER AIMP1 AKT1 AKT1S1 AKT2 AKT3 ALK ALOX15 ALYREF ANGPT1
ANXA2 APAF1 APP APPL1 AR AREG ARFIP2 ARHGEF1 ARRB1 ARRB2 ASAH1 ASAH2 ATM ATP1A1 AURKA AURKB AVP AVPR2 AXL BACE1 BAD BAX BBC3 BCL2 BCL2L1
BCL2L11 BCL2L2 BCR BDNF BGN BID BIRC2 BIRC5 BIRC7 BMI1 BMP2 BMX BRAF BRCA1 BRMS1 BTBD10 BTG2 BTK BTRC C1QBP C1QC C1QTNF6 C3 C5 C6
C7 C8B C9 CABYR CAMK2G CAMKK2 CARD11 CASP2 CASP3 CASP7 CASP8 CAV1 CBL CBLB CC2D1A CCDC88A CCK CCKBR CCL19 CCL2 CCL5 CCN1 CCN2 CCN3 CCND1
CCNG1 CCR1 CCR7 CD274 CD28 CD40 CD40LG CD44 CD82 CDC37 CDC42 CDCP1 CDH1 CDH13 CDH5 CDK1 CDK2 CDK4 CDK5 CDKN1A CDKN1B CETP CFLAR CGA CGB3
CHEK1 CHGA CHI3L1 CHUK CIP2A CKMT1A CLCN3 CLK2 CLU CNKSR1 CNOT9 CNR1 CNR2 CNTN1 COL1A1 COL1A2 CREB1 CREBBP CRIPTO CRP CRTC2 CSNK1E CSNK2A1 CTNNB1 CTTN
CXCL12 CXCL13 CXCL8 CXCR2 CXCR4 CYBA CYLD CYTH2 DAB1 DAB2 DCBLD2 DCK DDAH1 DDIT4 DDIT4L DEFB4A DELEC1 DEPTOR DGKD DIRAS3 DISC1 DNMT1 DNMT3B DOCK1 DOCK2
DRD2 DUOX1 DUOX2 DYNAP DYNC1I1 E2F1 EDN1 EEA1 EFNB2 EGF EGFR EGLN2 EIF2AK2 EIF4E EIF4EBP1 ELAVL1 ENTPD5 EP300 EPHA2 EPHB2 EPHB4 EPO EPS8 ERBB2 ERBB3
ERBB4 ERBIN ERG ERRFI1 ESR1 ESR2 EZH2 EZR F2 F2R F2RL1 F2RL3 F3 FABP4 FADD FAIM FAM107A FAM9C FAS FASLG FASN FBXO31 FBXO32 FGF2 FGFR1
FGFR2 FHIT FHL1 FKBP5 FLNA FLT1 FLT3 FLT4 FN1 FOXM1 FOXN1 FOXO1 FOXO3 FOXO4 FOXO6 FOXP3 FPR2 FSHR FXYD5 GAB1 GADD45A GAPDH GAS6 GATA2 GCG
GDF15 GH1 GHRL GHSR GIPC1 GLI1 GNAI1 GNAQ GNB1 GNGT2 GP6 GPBAR1 GPC3 GPX1 GRB10 GRB14 GRB2 GRB7 GRK2 GRPR GSK3A GSK3B GSTM1 GSTO1 HDAC2
HDAC3 HDAC4 HDGF HGF HIF1A HK2 HLA-A HMGA1 HMGB1 HMOX1 HNF4A HNRNPA1 HNRNPC HNRNPD HOXD10 HRAS HSP90AA1 HSPA5 HSPB1 HSPB2 HSPB6 HTRA2 HTT ICAM1 ICAM3
ICOSLG ID1 IFNG IGF1 IGF1R IGF2 IGFBP2 IGFBP3 IKBKB IKBKE IL11 IL15 IL17A IL17RA IL1B IL1RAP IL2 IL22 IL23A IL24 IL25 IL32 IL4 IL6 IL7R
ILF3 ILK INHBA INPP4B INPP5D INS INSR IQGAP1 IRAK4 IRF4 IRS1 IRS2 IRX2 ITGA2 ITGA5 ITGA6 ITGAV ITGB1 ITGB2 ITGB3 ITGB4 ITGB5 ITLN1 ITPR3 JAG1
JAK2 JPT1 JUN KAT2B KCNH1 KCNH2 KCTD20 KDR KIF2A KIR2DL4 KISS1 KITLG KLF4 KLF9 KLK1 KLK3 KLRG1 KNG1 KRAS KRT17 KRT19 LAT LCP2 LEF1 LEPR
LGALS1 LGALS3 LGALS3BP LHCGR LMNA LMO1 LRP1 LRP8 LTB4R2 LTF LYN LYRM1 LZTS2 MACC1 MADD MAP2K1 MAP2K2 MAP3K1 MAP3K3 MAP3K5 MAPK1 MAPK14 MAPK3 MAPK8 MAPK9
MAPKAP1 MAPT MC3R MCAM MCL1 MDM2 MDM4 MED1 MET MGMT MID1 MIEN1 MIF MIR101-1 MIR10B MIR124-1 MIR126 MIR141 MIR143 MIR145 MIR146B MIR155 MIR15A MIR16-1 MIR181C
MIR185 MIR192 MIR200B MIR200C MIR21 MIR210 MIR221 MIR222 MIR224 MIR26A1 MIR329-1 MIR330 MIR34A MIR34B MIR375 MIR7-1 MIR7-2 MIR7-3 MIR93 MKNK1 MME MMP1 MMP13 MMP2 MMP3
MMP9 MRE11 MST1R MSTN MTOR MUC1 MUC3A MUC5AC MUL1 MXD1 MYC MYCN MYL2 NBN NCF1C NCOA3 NCOR1 NDRG2 NEDD4 NEU4 NFAT5 NFE2L2 NFKB1 NFKBIA NGF
NHERF1 NNMT NOS1 NOS2 NOS3 NOTCH1 NOTCH2 NOX4 NPPA NPTX2 NR1H3 NR4A1 NRAS NRF1 NRG1 NRP1 NTN1 NTRK1 NTRK2 NTS NUAK1 NUDT1 ODAM ODC1 OGDHL
OLR1 ORAI3 OSBPL9 P2RX7 P2RY1 P2RY12 P2RY2 PA2G4 PACS2 PAK1 PALD1 PALLD PARP1 PARVB PAWR PCGF2 PDCD1 PDCD4 PDE3A PDGFB PDGFC PDGFRA PDGFRB PDK1 PDK2
PDPK1 PDZK1IP1 PEA15 PECAM1 PELP1 PER2 PGR PHB2 PHF20 PHLDA3 PHLPP1 PHLPP2 PI4K2A PI4KB PID1 PIK3CA PIK3CB PIK3CG PIK3R1 PIK3R2 PIK3R6 PIKFYVE PIM1 PIM2 PKD1
PKIB PLA2G4A PLAUR PLCG1 PLCG2 PLD1 PLD2 PLD3 PLEKHF2 PLEKHO1 PLG PLXNB1 PMAIP1 PMS2 PNKD PPARG PPM1G PPP1CA PPP1R16B PPP2CA PPP2R2A PRDM2 PRKAA1 PRKAA2 PRKAB1
PRKACA PRKACB PRKACG PRKCA PRKCB PRKCD PRKCE PRKCH PRKCQ PRKCZ PRKDC PRKG2 PRMT1 PROC PRODH PROK1 PROM1 PRPH PRR5 PSMD10 PTEN PTGER2 PTGER4 PTGS2 PTH
PTH1R PTHLH PTK2 PTK2B PTK6 PTK7 PTN PTP4A3 PTPA PTPN1 PTPN11 PTPN2 PTPN6 PTPRE PTPRH PTPRJ PTTG1 PXN RAB38 RAC1 RACK1 RAF1 RALA RAP2A RAPGEF3
RASSF1 RCAN1 REG1A RELA RET RETN RGCC RGS13 RHEB RHOA RHOB RHOC RHOU RICTOR RIOK1 RIOK2 ROCK1 ROR2 RPS6KA1 RPS6KB1 RPS6KB2 RPTOR RRM2B RRN3 RUNX3
S100A4 SACK1B SCD SCGB3A1 SCRIB SDCBP SEMA3B SEMA4D SERPINE1 SERPINF1 SERTAD1 SESN2 SESN3 SGK1 SGK3 SHARPIN SHC1 SHH SIK2 SIRPA SIRT1 SIRT2 SKI SKP1 SKP2
SLAMF1 SLC27A3 SLC2A1 SLC2A4 SLC38A1 SLC9A1 SLC9A3 SMAD3 SMAD7 SMARCB1 SMARCC1 SMARCD3 SNCA SOCS3 SOD1 SORBS2 SORT1 SOX2 SOX9 SP7 SPHK1 SPHK2 SPP1 SPRR3 SPRY2
SRC SREBF1 SRPK1 SSB ST13 ST6GAL1 ST8SIA1 STAT3 STAT5A STEAP4 STK11 STK3 STK4 SYK SYNM TAC1 TBC1D4 TBK1 TCF3 TCL1A TCL1B TEK TERT TFAP2C TFF3
TFPI TGFB1 TGFBR1 THBS1 THBS2 THEM4 THPO THRB TIGAR TIMP1 TIMP3 TLR2 TMSB10 TMSB4X TNC TNF TNFRSF10A TNFRSF4 TNFSF10 TNFSF14 TNK2 TOB1 TOLLIP TOPBP1 TP53
TP63 TPD52 TPP1 TRADD TRAF4 TRAF6 TRAP1 TRIB3 TRIM13 TRIM27 TRIM63 TSC1 TSC2 TSC22D3 TTC3 TUSC2 TWIST1 UBE3A UCHL1 ULK1 USP22 USP4 USP46 VAPB VCAM1
VCP VEGFA VEGFC VTN WDFY2 WEE1 WIF1 WNT1 WNT3A WNT5A XIAP YAP1 YBX1 YWHAB YWHAE YWHAQ YWHAZ ZBTB7A ZEB1 ZMYM2
